multiple congenital anomalies-hypotonia-seizures syndrome 1
Danio rerio, Alliance of Genome Resources disease annotations

A multiple congenital anomalies-hypotonia-seizures syndrome that is characterized by neonatal hypotonia, lack of psychomotor development, seizures, dysmorphic features, and variable congenital anomalies involving the cardiac, urinary, and gastrointestinal systems and has material basis in homozygous mutation in the PIGN gene on chromosome 18q21.

Identifier: DOID:0080138
Synonyms: glycosylphosphatidylinositol biosynthesis defect 3; GPIBD3; MCAHS1
Parent terms: is a autosomal recessive disease; is a multiple congenital anomalies-hypotonia-seizures syndrome
Evidence codes: IEA electronic annotation

Associated genes (1):
- pign (phosphatidylinositol glycan anchor biosynthesis, class N): implicated via orthology, IEA based on PIGN (Hsa)
